Chylomicron remnant
Homo sapiens, Enrichr library Jensen COMPARTMENTS

Set type: proteins located in a subcellular compartment
Resource: http://compartments.jensenlab.org/

Genes (57):
- A2M (alpha-2-macroglobulin)
- ALB (albumin)
- APOA1 (apolipoprotein A1)
- APOA2 (apolipoprotein A2)
- APOB (apolipoprotein B)
- APOC1 (apolipoprotein C1)
- APOC2 (apolipoprotein C2)
- APOC3 (apolipoprotein C3)
- APOD (apolipoprotein D)
- APOE (apolipoprotein E)
- BAD (BCL2 associated agonist of cell death)
- CCL2 (C-C motif chemokine ligand 2)
- CD2AP (CD2 associated protein)
- CETP (cholesteryl ester transfer protein)
- COG2 (component of oligomeric golgi complex 2)
- CREB3L3 (cAMP responsive element binding protein 3 like 3)
- CSF1R (colony stimulating factor 1 receptor)
- DEPP1 (DEPP autophagy regulator 1)
- DGAT1 (diacylglycerol O-acyltransferase 1)
- DLL1 (delta like canonical Notch ligand 1)
- F7 (coagulation factor VII)
- GC (GC vitamin D binding protein)
- GFPT1 (glutamine--fructose-6-phosphate transaminase 1)
- GFPT2 (glutamine--fructose-6-phosphate transaminase 2)
- GML (glycosylphosphatidylinositol anchored molecule like)
- GPIHBP1 (glycosylphosphatidylinositol anchored high density lipoprotein binding protein 1)
- HMGCR (3-hydroxy-3-methylglutaryl-CoA reductase)
- HSD3B2 (hydroxy-delta-5-steroid dehydrogenase, 3 beta- and steroid delta-isomerase 2)
- INS (insulin)
- IRF6 (interferon regulatory factor 6)
- LCAT (lecithin-cholesterol acyltransferase)
- LDLR (low density lipoprotein receptor)
- LIPC (lipase C, hepatic type)
- LMF1 (lipase maturation factor 1)
- LPA (lipoprotein(a))
- LPL (lipoprotein lipase)
- LRP1 (LDL receptor related protein 1)
- LRP2 (LDL receptor related protein 2)
- LSR (lipolysis stimulated lipoprotein receptor)
- MYDGF (myeloid derived growth factor)
- NCBP1 (nuclear cap binding protein subunit 1)
- NPC1L1 (NPC1 like intracellular cholesterol transporter 1)
- PLTP (phospholipid transfer protein)
- PLVAP (plasmalemma vesicle associated protein)
- PNLIP (pancreatic lipase)
- PRKCD (protein kinase C delta)
- PSAP (prosaposin)
- SCARB1 (scavenger receptor class B member 1)
- SCARF1 (scavenger receptor class F member 1)
- SDC1 (syndecan 1)
- SNTG2 (syntrophin gamma 2)
- SOAT1 (sterol O-acyltransferase 1)
- SPINK5 (serine peptidase inhibitor Kazal type 5)
- STAB1 (stabilin 1)
- TRL-AAG2
- TRL-TAG1
- VLDLR (very low density lipoprotein receptor)
